Organism: Mus musculus
Source: miEAA, NPInter mature

microRNAs (1):
mmu-miR-1839-3p

microRNA set: Mir1839
